# female reproductive system disease

Organism: Homo sapiens
Source: Harmonizome dataset GWASdb SNP-Disease Associations
Set type: disease
Association: gene-disease associations by manual GWAS curation
Measurement: genetic association by data aggregation from genome-wide association and other genetic association studies

A reproductive system disease that impairs the ability to reproduce and is located in the uterus, vagina, cervix, ovaries or fallopian tubes. (Human Disease Ontology, DOID_229)

Genes (193):
GRIN2B, NPR3, PVALB, EPC1, CYP19A1, ABO, ZFAT, MPDU1, SENP3, CDKN2B-AS1, WNT4, GREB1, COL18A1, CDH4, GYS1, IL1R2, FGD6, SYNE3, VEZT, ADAMTS19, GLDN, IL33, ADGB, PDE1C, ATRNL1,
CEP112, OR9Q1, NR6A1, CALD1, MAST4, FHOD3, MKKS, CUBN, ARMC9, KSR2, ZFPM1, SYNE1, ESR1, FLJ40288, SLC2A5, CYP2R1, CCDC33, FN1, PRIM2, DNMBP, TM7SF3, UGT1A10, KBTBD12, PGR, BCAP29,
DNM3, ANGPT1, SPOCK3, HTR4, SNTA1, MCC, FHIT, ALG8, ARHGAP24, PLXDC2, ILRUN, KCNN3, RPE65, FXYD3, CDH12, IRAG1, FGG, DCP2, SELENOW, PGLYRP3, SCARA5, TFAP2D, COL4A2, MDGA2, GADL1,
MTMR3, NEK11, CACNA2D1, PUM2, PERP, IL17RC, PXMP4, ONECUT3, NRP1, KIAA1217, NFASC, RIIAD1, IFNLR1, ZNF831, CSMD1, WNT3A, SRGAP3, UPK1B, FNDC3B, EPHA4, PAK5, NEDD4L, VCL, RMDN2, APBA1,
SLC14A2, NPAP1, GNAO1, CADM2, KCNH1, AMPH, SACS, HEG1, NUP98, SLC9A9, MAPK14, WDR26, DOCK1, LRP1B, NIN, AQP9, ARHGEF17, BAHCC1, HUNK, NTRK2, SNX27, PRKG1, SPAG17, PVT1, PTCRA,
CDC42SE1, PDGFD, CACHD1, CSMD2, GRID2, PARD3B, DAG1, ATP8A2, MR1, SASH1, IGF2R, NCKAP5, FRYL, NELL2, ADAMTS12, SLC44A3, PAX8, CACNG3, HELQ, FBLIM1, BTBD9, RUBCNL, ATP8B4, SERPINB9, LOXHD1,
TUBA8, DOCK2, NLGN1, MAP3K6, ZDHHC14, CYYR1, SEMA6D, DROSHA, OR51B5, TPRG1, ESPNL, INTS9, SLC35F3, CAMK2A, WWOX, SERPINI1, CYP2B6, PANX1, MYOM2, BDNF-AS, ARK2C, DNHD1, PTPRT, KCNMB4, ZNF423,
ALDH1B1, MGC27382, TLR10, MST1, ASCC2, THSD4, PKD1L1, FRMD4A, TNFRSF10B, GPR158, DISC1, UAP1, MYO5C, C5orf22, KCNG2, SCFD2, TBX15, TMEM164

Link: http://jjwanglab.org/gwasdb/gwasdb2/gwasdb2/go_trait/DOID:229
